# ERN1

Organism: Homo sapiens
Source: Harmonizome dataset KEA Substrates of Kinases
Set type: kinase
Association: substrate-kinase associations from low-throughput or high-throughput phosphoproteomics data
Measurement: association by data aggregation

endoplasmic reticulum to nucleus signaling 1. The protein encoded by this gene is the ER to nucleus signalling 1 protein, a human homologue of the yeast Ire1 gene product. This protein possesses intrinsic kinase activity and an endoribonuclease activity and it is important in altering gene expression as a response to endoplasmic reticulum-based stress signals. [provided by RefSeq, Jul 2008] (NCBI Entrez Gene Database, 2081)

Genes (2):
TNFRSF1A, SYVN1

Link: http://www.ncbi.nlm.nih.gov/gene/2081
